Organism: Homo sapiens
Source: Harmonizome dataset CTD Gene-Chemical Interactions
Set type: chemical
Association: gene-chemical associations by manual literature curation
Measurement: association by literature curation

Genes (9):
- NFE2L2 (NFE2 like bZIP transcription factor 2)
- HMOX1 (heme oxygenase 1)
- GSR (glutathione-disulfide reductase)
- STAT3 (signal transducer and activator of transcription 3)
- PARP1 (poly(ADP-ribose) polymerase 1)
- IFNG (interferon gamma)
- GCLM (glutamate-cysteine ligase modifier subunit)
- GCLC (glutamate-cysteine ligase catalytic subunit)
- NQO1 (NAD(P)H quinone dehydrogenase 1)

Gene list: 2-cyano-3,12-dioxooleana-1,9(11)-dien-28-oic acid ethyl amide
Link: http://ctdbase.org/detail.go?type=chem&acc=C518860
